Organism: Saccharomyces cerevisiae S288C
Source: Alliance of Genome Resources disease annotations
Evidence codes: IEA electronic annotation

Associated genes (1):
- ALG11 (alpha-1,2-mannosyltransferase ALG11): implicated via orthology, IEA based on ALG11 (Hsa)

Disease: congenital disorder of glycosylation Ip
A congenital disorder of glycosylation I that is characterized by facial dysmorphism (microcephaly, high forehead, low posterior hairline, strabismus), hypotonia, failure to thrive, intractable seizures, developmental delay, persistent vomiting and gastric bleeding and has material basis in homozygous or compound heterozygous mutation in the ALG11 gene on chromosome 13q14.
Identifier: DOID:0080567
Synonyms: ALG11-congenital disorder of glycosylation; CDG1P; congenital disorder of glycosylation 1p; congenital disorder of glycosylation, type 1P; congenital disorder of glycosylation, type Ip
Parent terms: is a congenital disorder of glycosylation type I; is a autosomal recessive disease
